# BL1824 (TAOK3)

Organism: Homo sapiens
Source: Harmonizome dataset NURSA Protein Complexes
Set type: protein complex
Association: protein-protein complex associations by identification of protein in complex recovered using IP-MS
Measurement: protein complex by immuno-precipitation followed by mass spectrometry

Genes (45):
- ACTG1 (actin gamma 1)
- ARHGAP35 (Rho GTPase activating protein 35)
- B3GLCT (beta 3-glucosyltransferase)
- CCT2 (chaperonin containing TCP1 subunit 2)
- CEP170 (centrosomal protein 170)
- CNOT1 (CCR4-NOT transcription complex subunit 1)
- CORO7 (coronin 7)
- CSF1R (colony stimulating factor 1 receptor)
- DOCK9 (dedicator of cytokinesis 9)
- DPYS (dihydropyrimidinase)
- EEF1A1 (eukaryotic translation elongation factor 1 alpha 1)
- ELN (elastin)
- ENO1 (enolase 1)
- FN1 (fibronectin 1)
- HECTD3 (HECT domain E3 ubiquitin protein ligase 3)
- HNRNPU (heterogeneous nuclear ribonucleoprotein U)
- HSP90AA1 (heat shock protein 90 alpha family class A member 1)
- HSP90AB1 (heat shock protein 90 alpha family class B member 1)
- HSPA1B (heat shock protein family A (Hsp70) member 1B)
- HSPA1L (heat shock protein family A (Hsp70) member 1 like)
- HSPA2 (heat shock protein family A (Hsp70) member 2)
- HSPA5 (heat shock protein family A (Hsp70) member 5)
- HSPA6 (heat shock protein family A (Hsp70) member 6)
- HSPA8 (heat shock protein family A (Hsp70) member 8)
- IGFBP3 (insulin like growth factor binding protein 3)
- JUP (junction plakoglobin)
- KDM1A (lysine demethylase 1A)
- MCF2L2 (MCF.2 cell line derived transforming sequence-like 2)
- NDRG1 (N-myc downstream regulated 1)
- NKTR (natural killer cell triggering receptor)
- PCBP1 (poly(rC) binding protein 1)
- PFKP (phosphofructokinase, platelet)
- PHC3 (polyhomeotic homolog 3)
- RCOR1 (REST corepressor 1)
- SCAF8 (SR-related CTD associated factor 8)
- SEC23IP (SEC23 interacting protein)
- TEX15 (testis expressed 15, meiosis and synapsis associated)
- TRIP13 (thyroid hormone receptor interactor 13)
- TUBA1C (tubulin alpha 1c)
- TUBA3E (tubulin alpha 3e)
- TUBB (tubulin beta class I)
- TUBB2A (tubulin beta 2A class IIa)
- TUBB4B (tubulin beta 4B class IVb)
- TUBB6 (tubulin beta 6 class V)
- UBA52 (ubiquitin A-52 residue ribosomal protein fusion product 1)
